Organism: Homo sapiens
Source: DisGeNET, all sources
Class: Disease or Syndrome

Score 0.1 to 0.3 (14):
- SFTPB (surfactant protein B)
- CXCL1 (C-X-C motif chemokine ligand 1)
- CAT (catalase)
- CYP2J2 (cytochrome P450 family 2 subfamily J member 2)
- F2 (coagulation factor II, thrombin)
- CXCL2 (C-X-C motif chemokine ligand 2)
- ITGB3 (integrin subunit beta 3)
- PECAM1 (platelet and endothelial cell adhesion molecule 1)
- SFTPC (surfactant protein C)
- SFTPD (surfactant protein D)
- TLR2 (toll like receptor 2)
- TLR6 (toll like receptor 6)
- PDPN (podoplanin)
- SFTPA1 (surfactant protein A1)

Score below 0.1, mostly text-mined (52):
HMGB1 IL6 IL10 IL17A IL22 HAMP ABL1 AMBP CD68 CHI3L1 CR1 CRP CSF2 CSF3 CST3 DEFB4A DNAH8 FER GRN NR3C1 HIF1A HPR IL11 LCN2 MTTP
GNE SERPINE1 PF4 SERPINA1 S100A12 CCL2 STAT3 TLR3 TNF TYK2 SCGB1A1 IP6K1 NAMPT IL17RA FOXP3 IL23A IL36G ACE2 BPIFB1 UCN3 NLRP3 MIR155 MIR21 CCR2 DEFB4B
LARP1BP2 RNU6-392P

Disease: Pneumonia, Bacterial
UMLS: C0004626
